Set: col4a1
Organism: Homo sapiens
Source: Harmonizome dataset GeneRIF Biological Term Annotations
Set type: biological term
Association: gene-biological term associations from literature-supported statements describing functions of genes
Measurement: association by literature curation
collagen, type IV, alpha 1. This gene encodes a type IV collagen alpha protein. Type IV collagen proteins are integral components of basement membranes. This gene shares a bidirectional promoter with a paralogous gene on the opposite strand. The protein consists of an amino-terminal 7S domain, a triple-helix forming collagenous domain, and a carboxy-terminal non-collagenous domain. It functions as part of a heterotrimer and interacts with other extracellular matrix components such as perlecans, proteoglycans, and laminins. In addition, proteolytic cleavage of the non-collagenous carboxy-terminal domain results in a biologically active fragment known as arresten, which has anti-angiogenic and tumor suppressor properties. Mutations in this gene cause porencephaly, cerebrovascular disease, and renal and muscular defects. Alternative splicing results in multiple transcript variants. [provided by RefSeq, Dec 2014] (NCBI Entrez Gene Database, 1282)

Genes (8):
- COL6A3 (collagen type VI alpha 3 chain)
- MIR29A (microRNA 29a)
- COL4A2 (collagen type IV alpha 2 chain)
- MIR21 (microRNA 21)
- MIR637 (microRNA 637)
- COL4A1 (collagen type IV alpha 1 chain)
- IRS1 (insulin receptor substrate 1)
- MIR1228 (microRNA 1228)
